Organism: Rattus norvegicus
Source: Gene Ontology annotations
Aspect: molecular function
Evidence codes: IEA electronic annotation; ISO sequence orthology

Genes annotated directly (1):
- Psat1 (phosphoserine aminotransferase 1): enables, IEA; ISO

GO term: O-phospho-L-serine:2-oxoglutarate transaminase activity
Catalysis of the reaction: O-phospho-L-serine + 2-oxoglutarate = 3-phosphonooxypyruvate + L-glutamate.
Identifier: GO:0004648
Synonyms: O-phospho-L-serine:2-oxoglutarate aminotransferase activity
Parent terms: is a transaminase activity
